Transcription factor: FOXF1 (forkhead box F1)
Species: Homo sapiens
Database: ChEA3 tissue library, all tissues
Content: genes co-expressed with the factor in samples of this tissue

Co-expressed genes (300):
GADL1 TRIM13 TRPA1 CHRM2 FOXL1 BDKRB2 MRGPRF TCF21 IGLJ3 COLEC10 PXDN CD248 COL6A3 EMILIN1 IGFBP5 PDE5A RP11-395M19.1 EFEMP2 PAMR1 IGLV2-5 IGLV2-23 CREB3L1 JCAD DKK3 BDNF
PREX2 MYLK CKAP4 COL6A1 EXT1 IGLV4-69 SCARF2 CAVIN1 GAS6 PLAT EHD2 VASN LPAR1 TMEM158 LOXL2 QSOX1 COL12A1 WNT5B MYL9 PCDHGB5 NID2 PLAU PDCD1LG2 MXRA8 PARVA
TBX2 COL6A2 BDKRB1 WFDC1 ITGA8 ANKRD26P3 COL1A1 P3H2 ADGRA2 SYDE1 TPM2 RP3-348I23.3 TIMP2 ZNF469 MFGE8 TNFRSF11B CCND1 TPM4 MMP2 EPAS1 TWSG1 DDR2 WNT5A TRAM2 CALU
PCDH18 VEGFC PDGFRB MYL12BP2 GALNT5 HEG1 MRC2 PODN ACTN1 TMTC1 TGFB1I1 ECM1 KIRREL1 IGFBP4 LOXL1 OSMR LGALS1 RECK CD44 SERPINH1 RP11-33A14.3 KANK2 PALM2AKAP2 F2R SH3RF3
IRAG1 TRHDE GPC1 ITGB1 CLMP FGF5 THY1 CRIM1 FSTL1 GREM1 FAM20C FBLN5 CHPF2 CYGB FOXD1 FKBP10 LAMC1 TAGLN NIBAN2 SEC61A1 PCOLCE THSD4 RAI14 IGLC2 LAYN
LRRC17 IGFBP7 C1R LBH MMP14 HGF LOX ACTG2 TRNP1 SH3BP4 ITGA1 F3 SH3PXD2A DLC1 LAMB1 FRMD6 LTBP1 SMPD1 SVEP1 EVA1B TBX3 RHBDF1 ARSJ RCN3 SHC1
ADAMTS1 NT5E POFUT2 P3H3 STC2 FZD2 CALD1 MYO1C SEPTIN11 SELENOM CDH11 GPX8 SMCO2 CCDC68 CTHRC1 SMTN SDF4 COL5A1 EVC MYOF TNFRSF10D ZC3H7B PITX1 AHRR RRAS
LTBP2 IRS1 C1S ANGPTL2 TRAM1 MARVELD1 ARHGAP23 GPR176 IL11 ABCC1 RBMS2 ADAM9 PRRX2 LASP1 PLOD1 COL4A2 TUBB6 PDGFRA ADAM19 SPOCD1 RRBP1 ADAM33 ARHGEF17 SNX18 ANTXR1
HRAS MFAP4 FBLN1 LRP10 THBS1 LMO7 PDLIM7 TSPAN4 OLFML3 ATP2B4 IGFBP6 COL16A1 BCAR1 COPZ2 COL5A2 RAB11FIP5 NPR2 LRP1 NBL1 MGAT5 VCL FN1 B3GNT9 CAPN2 MYH9
SLC12A4 ACO1 TBX5 HDLBP COL7A1 LATS2 ITPRIPL2 ANXA6 TGM2 CCN2 CCN1 ADAMTS2 AFAP1 DCN SEC24D NDST1 UACA CCDC71L FAM114A1 CYBRD1 PTK7 MVP CYB5R3 FLNA FBLIM1
TWIST2 MICAL2 PVR PHLDA3 PCDHGA4 TEAD1 YY2 LAMA4 TMEM119 DAP ITGB5 NID1 CD151 ADAMTS12 PRSS12 FILIP1L ANXA5 FBN1 COL1A2 CPZ ABLIM3 LMNA PALLD CEMIP PTPRK
SMAD3 DAB2 TRIR CDKN1A AC090094.1 FOXF2 TNS3 HOXB5 CDC50A SPARC STOM BMP2 CSRP1 IL6ST TOR4A SEPTIN10 WDR1 DRAM1 MSN DSEL MARCHF4 NXN CITED2 GAPDHP58 BMP1
